Myocyte, Aorta
Mus musculus, CellMarker 2.0

Cell Ontology: CL:0000187
Papers: Single-Cell Transcriptional Profiling of Aortic Endothelium Identifies a Hierarchy from Endovascular Progenitors to Differentiated Cells. Cell reports 2019 (PMID 31141696)
Tissue: Aorta
Condition: normal

Marker genes (7):
- Myl1 (myosin, light polypeptide 1): experiment (PMID 31141696)
- Myl4 (myosin, light polypeptide 4): experiment (PMID 31141696)
- Myl7 (myosin, light polypeptide 7, regulatory): experiment (PMID 31141696)
- Tnnc2 (troponin C2, fast): experiment (PMID 31141696)
- Tnni3 (troponin I, cardiac 3): experiment (PMID 31141696)
- Tnnt2 (troponin T2, cardiac): experiment (PMID 31141696)
- Tnnt3 (troponin T3, skeletal, fast): experiment (PMID 31141696)
